Set: MEF2D
Species: Homo sapiens
Database: Harmonizome dataset NURSA Protein-Protein Interactions
Description: myocyte enhancer factor 2D. This gene is a member of the myocyte-specific enhancer factor 2 (MEF2) family of transcription factors. Members of this family are involved in control of muscle and neuronal cell differentiation and development, and are regulated by class II histone deacetylases. Fusions of the encoded protein with Deleted in Azoospermia-Associated Protein 1 (DAZAP1) due to a translocation have been found in an acute lymphoblastic leukemia cell line, suggesting a role in leukemogenesis. The encoded protein may also be involved in Parkinson disease and myotonic dystrophy. Alternative splicing results in multiple transcript variants. [provided by RefSeq, Oct 2012] (NCBI Entrez Gene Database, 4209)
Link: http://www.ncbi.nlm.nih.gov/gene/4209
Set type: interacting protein
Association: protein-protein associations by co-occurrence of proteins in complexes recovered using IP-MS
Measurement: protein complex by immuno-precipitation followed by mass spectrometry

Genes (1):
MEF2A
